Relations of Homo sapiens BUB1 in MSigDB transcription factor motif sets, through Pathway Commons

BUB1 has its expression controlled by FOXA2; FOXF2; FOXJ2.